Set: plastid acetyl-coa carboxylase complex
Species: Homo sapiens
Database: Harmonizome dataset COMPARTMENTS Text-mining Protein Localization Evidence Scores
Description: An acetyl-CoA carboxylase complex located in the stroma of a plastid. (Gene Ontology, GO_0032282)
Set type: cellular component
Association: protein-cellular component associations from automated text-mining of biomedical literature
Measurement: association by text-mining

Genes (7):
ACACB ACACA PGK1 MATK BACE1 APP CTSB
